# amyotrophic lateral sclerosis type 12

Organism: Rattus norvegicus
Source: Rat Genome Database disease ontology annotations
Evidence codes: ISO sequence orthology

An amyotrophic lateral sclerosis that has material basis in mutation in the OPTN gene on chromosome 10.

Genes annotated directly (1):
- Optn (optineurin): ISO from OMIM; ISO from ClinVar PMID:11834836

Identifier: DOID:0060203
Synonyms: ALS12; amyotrophic lateral sclerosis 12; amyotrophic lateral sclerosis 12 with or without frontotemporal dementia
Parent terms: is a amyotrophic lateral sclerosis
